Disease: hereditary spherocytosis type 3
Species: Rattus norvegicus
Database: Rat Genome Database disease ontology annotations
Description: A hereditary spherocytosis that has material basis in an autosomal dominant mutation of the SPTA1 gene on chromosome 1q23.1.
Identifier: DOID:0110918
Synonyms: hereditary spherocytosis 3; HS3; SPH3; spherocytosis type 3; spherocytosis type 3, autosomal recessive
Parent terms: is a autosomal recessive disease; is a hereditary spherocytosis
Evidence codes: ISO sequence orthology; ISS sequence or structural similarity

Genes annotated directly (3):
- Spta1 (spectrin, alpha, erythrocytic 1): ISO from CTD; ISO from OMIM; ISO from ClinVar PMID:15384986; 1 more
- Sptb (spectrin, beta, erythrocytic): ISO from ClinVar
- Szt2 (SZT2 subunit of KICSTOR complex): ISO from ClinVar PMID:23932106
